Organism: Homo sapiens
Source: Human Reference Atlas ASCT+B tables
Organ: allen brain
References: Bakken, Trygve E et al. 2021. “Comparative Cellular Analysis of Motor Cortex in Human, Marmoset and Mouse.” Nature 598 (7879): 111–19. https://doi.org/10.1038/s41586-021-03465-8.; https://doi.org/10.1038/s41586-021-03465-8

Gene markers (3):
- LOC101926942
- LOC105377862 (uncharacterized LOC105377862)
- SV2C (synaptic vesicle glycoprotein 2C)

Cell type: Inh L3-5 PVALB ISG20, allen brain
Located in: Primary motor cortex
